Organism: Caenorhabditis elegans
Source: Gene Ontology annotations
Aspect: biological process
Evidence codes: IMP mutant phenotype; ISS sequence or structural similarity

Genes annotated directly (4):
- clc-4 (CLaudin-like in Caenorhabditis): involved in, ISS PMID:12814550
- clc-3 (CLaudin-like in Caenorhabditis): involved in, ISS PMID:12814550
- clc-2 (Clc-like protein 2): involved in, IMP PMID:12814550
- clc-1 (Claudin): involved in, IMP PMID:12814550

GO term: epithelial cell-cell adhesion
The attachment of an epithelial cell to another epithelial cell via adhesion molecules.
Identifier: GO:0090136
Parent terms: is a cell-cell adhesion
